Decreased 3-hydroxyacyl-CoA dehydrogenase level
Homo sapiens, Human Phenotype Ontology gene annotations

Identifier: HP:0100950
Parent terms: is a Abnormality of mitochondrial metabolism; is a Abnormal circulating enzyme concentration or activity

Genes with this phenotype in their diseases (2):
- HADH (hydroxyacyl-CoA dehydrogenase): 3-hydroxyacyl-CoA dehydrogenase deficiency (OMIM:231530); Hyperinsulinism due to short chain 3-hydroxylacyl-CoA dehydrogenase deficiency (ORPHA:71212, obligate)
- HADHA (hydroxyacyl-CoA dehydrogenase trifunctional multienzyme complex subunit alpha): long chain 3-hydroxyacyl-CoA dehydrogenase deficiency (OMIM:609016)
